# Syndecan-2-mediated signaling events

Organism: Mus musculus
Source: NCI-Nature Pathway Interaction Database, Enrichment Map gene sets
Note: members projected from human orthologs

Genes (35):
Mapk3, Lama1, Nf1, Mmp2, Trappc4, Fgf15, Prkaca, Prkcd, Csf2, Mapk1, Rack1, Rhoa, Fgfr3, Mapk8, Src, Sdc2, Fgf23, Bax, Rasa1, Itgb1, Hras, Sdcbp, Itga2, Cask, Casp3,
Fn1, Ephb2, Tgfb1, Cav2, Ezr, Tnfrsf13b, Kng2, Lama3, Fgfr4, Epb41
